Organism: Caenorhabditis elegans
Source: TransmiR v3, ChIP-seq

Level 1: binding at a predicted promoter (81):
- cel-mir-50
- cel-mir-4923a
- cel-mir-35
- cel-mir-60
- cel-mir-5595
- cel-mir-8190
- cel-mir-356a
- cel-mir-1832a
- cel-mir-4938
- cel-mir-53
- cel-mir-2209c
- cel-mir-4925
- cel-mir-1830
- cel-mir-84
- cel-mir-80
- cel-mir-34
- cel-mir-354
- cel-mir-798
- cel-mir-243
- cel-mir-8209
- cel-mir-1828
- cel-mir-4929
- cel-lin-4
- cel-mir-82
- cel-mir-4810a
- cel-mir-8192
- cel-mir-58a
- cel-mir-4810b
- cel-mir-1018
- cel-mir-86
- cel-mir-2208a
- cel-mir-1824
- cel-mir-4927
- cel-mir-62
- cel-mir-8208
- cel-mir-4936
- cel-mir-37
- cel-mir-5550
- cel-mir-48
- cel-mir-41
- cel-mir-52
- cel-mir-1832b
- cel-mir-249
- cel-mir-8212
- cel-mir-1
- cel-mir-4921
- cel-mir-47
- cel-mir-4923b
- cel-mir-87
- cel-mir-4922-2
- cel-mir-4809
- cel-mir-39
- cel-mir-2216
- cel-mir-2209a
- cel-mir-8205
- cel-mir-2208b
- cel-mir-4920
- cel-mir-239a
- cel-mir-800
- cel-mir-74
- cel-mir-8206
- cel-mir-5549
- cel-mir-230
- cel-mir-4813
- cel-mir-270
- cel-mir-2220
- cel-mir-4924
- cel-mir-51
- cel-mir-4808
- cel-mir-1829b
- cel-mir-36
- cel-mir-38
- cel-mir-2209b
- cel-mir-2221
- cel-mir-4807
- cel-mir-73
- cel-mir-8211
- cel-mir-246
- cel-mir-40
- cel-mir-2953
- cel-mir-8186-1

Level 2: binding at a promoter supported by high-throughput data (12):
- cel-mir-241
- cel-mir-56
- cel-mir-229
- cel-mir-2215
- cel-mir-64
- cel-mir-55
- cel-mir-66
- cel-mir-65
- cel-mir-392
- cel-mir-8186-2
- cel-mir-54
- cel-let-7

Transcription factor: nfya-1 (Nuclear transcription factor Y subunit nfya-1)
